# U2-type post-mRNA release spliceosomal complex

Organism: Macaca mulatta
Source: Gene Ontology annotations
Aspect: cellular component
Evidence codes: IBA biological aspect of ancestor; IEA electronic annotation; ISS sequence or structural similarity

A spliceosomal complex that is formed following the release of the spliced product from the post-spliceosomal complex and contains the excised intron and the U2, U5 and U6 snRNPs.

Genes annotated directly (3):
- TFIP11 (tuftelin interacting protein 11): part of, IBA; IEA; ISS
- GCFC2 (GC-rich sequence DNA-binding factor 2): part of, IEA
- DHX15 (DEAH-box helicase 15): colocalizes with, IEA

Identifier: GO:0071008
Synonyms: major post-mRNA release spliceosomal complex; U2/U5/U6 snRNP complex; U2/U5/U6 tri-snRNP complex
Parent terms: is a U2-type spliceosomal complex; is a post-mRNA release spliceosomal complex
